Gene list: hsa-miR-1265
Species: Homo sapiens
Database: Harmonizome dataset TargetScan Predicted Conserved microRNA Targets
Description: microRNA 1265. microRNAs (miRNAs) are short (20-24 nt) non-coding RNAs that are involved in post-transcriptional regulation of gene expression in multicellular organisms by affecting both the stability and translation of mRNAs. miRNAs are transcribed by RNA polymerase II as part of capped and polyadenylated primary transcripts (pri-miRNAs) that can be either protein-coding or non-coding. The primary transcript is cleaved by the Drosha ribonuclease III enzyme to produce an approximately 70-nt stem-loop precursor miRNA (pre-miRNA), which is further cleaved by the cytoplasmic Dicer ribonuclease to generate the mature miRNA and antisense miRNA star (miRNA*) products. The mature miRNA is incorporated into a RNA-induced silencing complex (RISC), which recognizes target mRNAs through imperfect base pairing with the miRNA and most commonly results in translational inhibition or destabilization of the target mRNA. The RefSeq represents the predicted microRNA stem-loop. [provided by RefSeq, Sep 2009] (NCBI Entrez Gene Database, 100302116)
Link: http://www.targetscan.org/cgi-bin/targetscan/vert_70/targetscan.cgi?mirg=hsa-miR-1265
Set type: microRNA
Association: target gene-microRNA associations predicted using conserved miRNA seed sequences
Measurement: association by computational motif search

Genes (87):
- CAST (calpastatin)
- UCHL5 (ubiquitin C-terminal hydrolase L5)
- SLC39A8 (solute carrier family 39 member 8)
- KLF15 (KLF transcription factor 15)
- TSHZ1 (teashirt zinc finger homeobox 1)
- HNRNPA1 (heterogeneous nuclear ribonucleoprotein A1)
- KMT2C (lysine methyltransferase 2C)
- CHD9 (chromodomain helicase DNA binding protein 9)
- CCDC14 (coiled-coil domain containing 14)
- BTAF1 (B-TFIID TATA-box binding protein associated factor 1)
- PCNX1 (pecanex 1)
- STX12 (syntaxin 12)
- FGD4 (FYVE, RhoGEF and PH domain containing 4)
- BEND3 (BEN domain containing 3)
- TENM4 (teneurin transmembrane protein 4)
- ASF1A (anti-silencing function 1A histone chaperone)
- ZNF746 (zinc finger protein 746)
- XPO5 (exportin 5)
- IRF2 (interferon regulatory factor 2)
- SIAH3 (siah E3 ubiquitin protein ligase family member 3)
- PTEN (phosphatase and tensin homolog)
- SHC3 (SHC adaptor protein 3)
- ATN1 (atrophin 1)
- DPYSL2 (dihydropyrimidinase like 2)
- CNTNAP2 (contactin associated protein 2)
- TCFL5 (transcription factor like 5)
- MPHOSPH6 (M-phase phosphoprotein 6)
- CDA (cytidine deaminase)
- ABAT (4-aminobutyrate aminotransferase)
- MAP3K20 (mitogen-activated protein kinase kinase kinase 20)
- FBXO45 (F-box protein 45)
- CEP44 (centrosomal protein 44)
- PTPN3 (protein tyrosine phosphatase non-receptor type 3)
- NMT1 (N-myristoyltransferase 1)
- LARP4 (La ribonucleoprotein 4)
- FRMPD4 (FERM and PDZ domain containing 4)
- DUSP16 (dual specificity phosphatase 16)
- ELAVL2 (ELAV like RNA binding protein 2)
- PPP2R3A (protein phosphatase 2 regulatory subunit B''alpha)
- PAX6 (paired box 6)
- LSM8 (LSM8 homolog, U6 small nuclear RNA associated)
- RET (ret proto-oncogene)
- AEBP2 (AE binding protein 2)
- SUMO2 (small ubiquitin like modifier 2)
- NOVA1 (NOVA alternative splicing regulator 1)
- SPRY3 (sprouty RTK signaling antagonist 3)
- SET (SET nuclear proto-oncogene)
- TNRC6B (trinucleotide repeat containing adaptor 6B)
- MAP3K13 (mitogen-activated protein kinase kinase kinase 13)
- MCFD2 (multiple coagulation factor deficiency 2, ER cargo receptor complex subunit)
- CCNT2 (cyclin T2)
- PLPP3 (phospholipid phosphatase 3)
- YTHDC1 (YTH N6-methyladenosine RNA binding protein C1)
- YTHDF3 (YTH N6-methyladenosine RNA binding protein F3)
- STMN4 (stathmin 4)
- SETD7 (SET domain containing 7, histone lysine methyltransferase)
- XPNPEP2 (X-prolyl aminopeptidase 2)
- LRRTM3 (leucine rich repeat transmembrane neuronal 3)
- ADO (2-aminoethanethiol dioxygenase)
- RAB3IP (RAB3A interacting protein)
- PTPN11 (protein tyrosine phosphatase non-receptor type 11)
- RNF144A (ring finger protein 144A)
- IKZF4 (IKAROS family zinc finger 4)
- PHOX2B (paired like homeobox 2B)
- SUDS3 (SIN3A corepressor complex component SDS3)
- STRN3 (striatin 3)
- COA5 (cytochrome c oxidase assembly factor 5)
- ARHGEF12 (Rho guanine nucleotide exchange factor 12)
- MAGIX (MAGI family member, X-linked)
- ARAP1 (ArfGAP with RhoGAP domain, ankyrin repeat and PH domain 1)
- RNF41 (ring finger protein 41)
- AKT3 (AKT serine/threonine kinase 3)
- TNPO2 (transportin 2)
- SLC25A21 (solute carrier family 25 member 21)
- KCNK10 (potassium two pore domain channel subfamily K member 10)
- TSPAN33 (tetraspanin 33)
- RBMS2 (RNA binding motif single stranded interacting protein 2)
- MIDEAS (mitotic deacetylase associated SANT domain protein)
- CPEB4 (cytoplasmic polyadenylation element binding protein 4)
- LRCH4 (leucine rich repeats and calponin homology domain containing 4)
- C1RL (complement C1r subcomponent like)
- MAF (MAF bZIP transcription factor)
- SBK1 (SH3 domain binding kinase 1)
- WASF2 (WASP family member 2)
- BCL2 (BCL2 apoptosis regulator)
- SCAI (suppressor of cancer cell invasion)
- RNF44 (ring finger protein 44)
